positive regulation of triglyceride storage
Drosophila melanogaster, Gene Ontology annotations

Any process that increases the rate, frequency or extent of sequestering of triglyceride. Triglyceride sequestration is the process of binding or confining any triester of glycerol such that it is separated from other components of a biological system.

Identifier: GO:0010890
Synonyms: positive regulation of sequestering of triacylglycerol; positive regulation of sequestering of triglyceride; positive regulation of triglyceride sequestration
Parent terms: is a positive regulation of lipid storage; is a regulation of triglyceride storage
Regulates: positively regulates triglyceride storage
Aspect: biological process
Evidence codes: IBA biological aspect of ancestor; IGI genetic interaction; IMP mutant phenotype

Genes annotated directly (3):
- Acsl (Acyl-CoA synthetase long-chain): involved in, IMP PMID:19617635
- Lsd-1 (Lipid storage droplet-1): involved in, IBA
- Lsd-2 (Lipid storage droplet-2): involved in, IGI with bmm PMID:16054079; IBA
